Organism: Mus musculus (genes given as human orthologs)
Source: Harmonizome dataset MPO Gene-Phenotype Associations
Set type: phenotype
Association: gene-phenotype associations from phenotyping studies of knockout mice
Measurement: association by various assays depending on phenotype

Genes (31):
MCM8, TP53, RINT1, FOXO3, ATAD5, CUL9, LATS1, HTATIP2, FZR1, ATM, DCLRE1A, MCM9, INHA, SPTBN1, AR, HELQ, NBN, TOM1L2, NR0B1, FSHR, PCSK6, SAV1, AMHR2, CDKN1A, DND1,
MEN1, SMAD4, COP1, SF1, CDKN2C, KITLG

Gene set: increased gonad tumor incidence
greater than the expected number of an abnormal rapidly proliferating cells in the testis or ovary, usually in the form of a distinct mass, occurring in a specific population in a given time period (Mammalian Phenotype Ontology, MP_0009590)
Link: http://www.informatics.jax.org/searches/Phat.cgi?id=MP:0009590
